# positive regulation of cell-substrate adhesion

Organism: Xenopus tropicalis
Source: Gene Ontology annotations
Aspect: biological process
Evidence codes: IBA biological aspect of ancestor; ISS sequence or structural similarity

Any process that increases the frequency, rate or extent of cell-substrate adhesion. Cell-substrate adhesion is the attachment of a cell to the underlying substrate via adhesion molecules.

Genes annotated directly (2):
- ndnf (neuron-derived neurotrophic factor): acts upstream of or within, ISS
- agr2 (anterior gradient 2, protein disulphide isomerase family member): acts upstream of or within, ISS

Genes annotated directly: involved in, IBA (5):
- ccdc80 (coiled-coil domain containing 80)
- ecm2 (extracellular matrix protein 2, female organ and adipocyte specific, gene 1)
- ecm2.2 (extracellular matrix protein 2, female organ and adipocyte specific, gene 2)
- rell2 (RELT-like 2)
- vit (vitrin)

Further genes annotated to more specific terms (2):
thy1 triobp

Identifier: GO:0010811
Parent terms: is a regulation of cell-substrate adhesion; is a positive regulation of cell adhesion
Regulates: positively regulates cell-substrate adhesion
Child terms with annotated genes: positive regulation of cell-matrix adhesion (1); positive regulation of substrate adhesion-dependent cell spreading (1)
